# sapling

Organism: Homo sapiens
Source: Harmonizome dataset TISSUES Text-mining Tissue Protein Expression Evidence Scores
Set type: tissue
Association: protein-tissue associations from automated text-mining of biomedical literature
Measurement: association by text-mining

A young tree; specifically: one not over four inches in diameter at breast height. (BRENDA Tissue and Enzyme Source Ontology, BTO_0001597)

Genes (30):
- DBH (dopamine beta-hydroxylase)
- IGSF9 (immunoglobulin superfamily member 9)
- GGPS1 (geranylgeranyl diphosphate synthase 1)
- MGAM (maltase-glucoamylase)
- GAPDHS (glyceraldehyde-3-phosphate dehydrogenase, spermatogenic)
- ZNF224 (zinc finger protein 224)
- RBBP9 (RB binding protein 9, serine hydrolase)
- UGDH (UDP-glucose 6-dehydrogenase)
- CHST3 (carbohydrate sulfotransferase 3)
- FDPS (farnesyl diphosphate synthase)
- CLIP1 (CAP-Gly domain containing linker protein 1)
- GREM2 (gremlin 2, DAN family BMP antagonist)
- CHRM2 (cholinergic receptor muscarinic 2)
- PRODH (proline dehydrogenase 1)
- SIX1 (SIX homeobox 1)
- EBF1 (EBF transcription factor 1)
- PGC (progastricsin)
- KLHL27 (kelch like family member 27)
- ARHGEF1 (Rho guanine nucleotide exchange factor 1)
- PCK2 (phosphoenolpyruvate carboxykinase 2, mitochondrial)
- ADAMTS2 (ADAM metallopeptidase with thrombospondin type 1 motif 2)
- LGR5 (leucine rich repeat containing G protein-coupled receptor 5)
- PCK1 (phosphoenolpyruvate carboxykinase 1)
- BTK (Bruton tyrosine kinase)
- FST (follistatin)
- SOD2 (superoxide dismutase 2)
- SMAD4 (SMAD family member 4)
- GLUL (glutamate-ammonia ligase)
- SLC2A1 (solute carrier family 2 member 1)
- CAT (catalase)
